Transcription factor: ZFHX2 (zinc finger homeobox 2)
Species: Homo sapiens
Database: ChEA3 tissue library, retina
Content: genes co-expressed with the factor in samples of this tissue

Co-expressed genes (300):
GPR156, NYAP2, ZNRF1, OGG1, RAD52, GALNTL6, TTBK1, NUDT10, GPR139, CDHR2, ITIH4, FNDC11, ZNF74, BEAN1, SRCIN1, AGAP12P, PARP11, TCP11X1, RP11-167N4.5, RP11-722G7.1, MINAR2, TRPV5, MMP20, RP11-382D8.3, RP11-211N8.6,
RP11-787P24.4, RP11-46I8.1, OR7E47P, SATL1, LY6G6C, OR5AK4P, HMGN2P34, GRIP2, KNCN, PCNPP2, RP11-566K19.5, RP11-345E19.2, HBG1, XRCC6P4, TMPRSS11GP, RP1-92C4.1, FAM90A17, PHACTR2P1, AKAP3, RP11-831F12.3, TSBP1, SETP11, FCER2, CTD-2049O17.1, XAGE2,
CTD-2012J19.1, RP4-816N1.8, GRM4, CACYBPP1, AL133244.1, AKAP17BP, MC5R, RP11-358D17.1, RP11-17E4.1, DNAJA1P6, RP11-224O19.5, DOK3, SNAI1P1, GPR68, SSX13P, VN2R17P, AC002543.2, AC092159.1, CIMAP2, CLCN1, VN1R2, RP11-119H12.3, RP5-1097F14.1, TRIM26BP, SOFU1,
MTND4LP22, CTC-459F4.6, C3orf86P, RP11-328C8.2, OR6X1, KLF3P1, MTND4LP3, ATP8A2P3, AC004019.10, OR7E106P, SPATA31D3, CABYRP1, RP11-69H7.2, SNRPGP12, FAM27D1, OR5AM1P, RP11-146P2.1, TRAV8-7, CTC-280C13.1, FAM166AP3, C19orf84, RP13-210D15.8, FAM86B1, RP11-284B18.3, COX5BP3,
KLHL2P1, SLC28A1, ODCP, RP11-777B9.1, ACTR3BP3, TEX38, EEF1GP6, OPN4, RP11-8L18.2, RP11-477J21.2, RP11-266L9.1, MTND2P9, CFL1P3, SYNE4, FSHB, CASKP1, CHRND, GPBAR1, GOLGA6L17P, RP11-613F22.7, CTD-2353N24.1, RP11-293B7.1, HDGFL1, RP11-104C4.2, OR2B11,
IQCF5, RP11-365P13.6, AP000593.6, IGHV1-12, RP5-964H19.2, RP11-812E19.13, PDLIM1P2, CTB-152G17.4, SEMG2, AWAT1, MARK2P11, SMIM21, RP13-644M16.3, IGKV1OR22-1, OR4F5, GAL3ST1, KLK1, CTD-2561J22.1, CDX2, TRAV9-2, AC097499.2, RP3-388N15.2, HSPE1P14, RNGTTP1, TRIM60P19,
TEX56P, RP11-432M8.18, AC113618.2, OR7E105P, RPS2P44, CTD-2319I12.9, RP3-359N14.1, RP4-633H17.2, SNRPGP11, SP7, RP11-149F8.4, RP11-386M24.1, RP11-613H2.1, OR4C15, MTCO2P24, MTND4P26, CYLC1, RP11-216M21.4, AL662852.1, AL929561.1, BX248413.1, CR388407.1, CR547123.1, CR933783.1, TPSD1,
IGKV1OR2-2, MYO5BP1, GYPB, RP4-742C19.12, AC007238.1, MTND3P5, MTND6P12, AC005077.8, MRPL50P2, RP3-455H14.1, ASTL, MIPEPP2, AC106883.1, PRKACG, API5P2, ARL2BPP7, CCL19, MTCO2P20, Z98941.1, SSX4, SSX4B, OR2L3, TAAR2, RP11-56P9.4, OR8H2,
OR5BE1P, PTGES3P4, MTCO2P17, MAPRE1P3, RP4-614C10.3, SPACA5, FCRL6, VN1R66P, OR4K5, RP11-459O16.7, VN1R7P, RP11-169K19.1, AC007969.4, IGKV5-2, TAAR9, ARL2BPP6, MMP13, DPH3P2, PRAMEF32P, OR5H8, SRRM1P2, RP11-397G17.1, AC013269.5, OR2Q1P, RPSAP34,
IGHV3-63, RP11-192C21.3, CYP2A7P1, RAB9BP1, MTND1P33, RP11-568J23.7, RP11-191A15.4, OR11H2, RP5-964H19.4, RP11-10L12.1, TRAV15, ELK1P1, RP11-405F3.2, REXO1L8P, MTCYBP8, ADAM20P3, DEFB112, RP11-557C9.3, OR4R2P, CSTP2, SS18L2P2, LINC03052, HMGB3P5, RP11-178C3.7, HAUS4P1,
RP11-758I14.2, IGHD3-16, CTD-2282P23.1, KRTAP4-5, OR7E46P, RP11-95P2.4, TTC24, MTND3P17, RPSAP62, RP11-344N17.15, IGHV1OR15-9, RP11-152F13.10, GPM6BP3, TRBV9, RP11-486M3.2, ADAM6, NTF6A, AC016561.1, OR10P1, AC008850.3, RP11-341A22.1, IGHVII-20-3, OR10H1, IGKJ3, RP11-483E23.7,
RP11-395A23.1, FKBP4P8, OR7E59P, IGLV10-67, SOHLH1, RP11-101K23.1, OR5D14, OR4A46P, RP11-483E23.9, RP11-298E10.1, OR10Q2P, RP11-750I4.2, CTC-457E21.5, KLF3P2, FAM9B, RP11-560A7.1, FKBP4P2, IGLL4P, SLC20A1P1, OR7E5P, POM121L8P, UBE2V1P11, IGHV3OR15-7, SLC9A3P2, NPM1P11
